LINC01147
Homo sapiens, Enrichr library lncHUB lncRNA Co-Expression

Set type: genes whose expression correlates most with the named gene across public RNA-seq samples
Resource: https://amp.pharm.mssm.edu/lnchub/

Genes (100):
- OR52H1 (olfactory receptor family 52 subfamily H member 1)
- OR51F1 (olfactory receptor family 51 subfamily F member 1)
- TAS2R19 (taste 2 receptor member 19)
- OR51L1 (olfactory receptor family 51 subfamily L member 1)
- PBOV1 (prostate and breast cancer overexpressed 1)
- TAS2R30 (taste 2 receptor member 30)
- ANKRD61 (ankyrin repeat domain 61)
- DIP2C-AS1 (DIP2C antisense RNA 1)
- POTEM (POTE ankyrin domain family member M)
- OR5P3 (olfactory receptor family 5 subfamily P member 3)
- USF3 (upstream transcription factor family member 3)
- OR1L4 (olfactory receptor family 1 subfamily L member 4)
- OR11H12 (olfactory receptor family 11 subfamily H member 12)
- DSPP (dentin sialophosphoprotein)
- TAS2R3 (taste 2 receptor member 3)
- ASIC5 (acid sensing ion channel subunit family member 5)
- ZCCHC2 (zinc finger CCHC-type containing 2)
- SPDYE5 (speedy/RINGO cell cycle regulator family member E5)
- PRSS48 (serine protease 48)
- CDR1 (cerebellar degeneration related 1)
- GPR18 (G protein-coupled receptor 18)
- OR51A7 (olfactory receptor family 51 subfamily A member 7)
- OR52B6 (olfactory receptor family 52 subfamily B member 6)
- OR51M1 (olfactory receptor family 51 subfamily M member 1)
- TAS2R13 (taste 2 receptor member 13)
- ELK4 (ETS transcription factor ELK4)
- HIVEP1 (HIVEP zinc finger 1)
- POTEB3 (POTE ankyrin domain family member B3)
- C11orf65 (chromosome 11 open reading frame 65)
- OR51A4 (olfactory receptor family 51 subfamily A member 4)
- VPS13B (vacuolar protein sorting 13 homolog B)
- SPDYE16 (speedy/RINGO cell cycle regulator family member E16)
- POU5F2 (POU domain class 5, transcription factor 2)
- OCLM
- XRN1 (5'-3' exoribonuclease 1)
- OR2T4 (olfactory receptor family 2 subfamily T member 4)
- ZNF91 (zinc finger protein 91)
- GPR52 (G protein-coupled receptor 52)
- OR11H1 (olfactory receptor family 11 subfamily H member 1)
- DDI2 (DDI proteasomal shuttling factor 2)
- POTEG (POTE ankyrin domain family member G)
- OR2A2 (olfactory receptor family 2 subfamily A member 2)
- OR51S1 (olfactory receptor family 51 subfamily S member 1)
- SPIN2A (spindlin family member 2A)
- RC3H1 (ring finger and CCCH-type domains 1)
- UBN2 (ubinuclein 2)
- OR51A2 (olfactory receptor family 51 subfamily A member 2)
- OR51C1 (olfactory receptor family 51 subfamily C member 1)
- GDAP2 (ganglioside induced differentiation associated protein 2)
- EVI5 (ecotropic viral integration site 5)
- OR52R1 (olfactory receptor family 52 subfamily R member 1)
- ZBTB20 (zinc finger and BTB domain containing 20)
- PDE11A (phosphodiesterase 11A)
- ETDC (embryonic testis differentiation homolog C)
- TAMM41 (TAM41 mitochondrial translocator assembly and maintenance homolog)
- OR51F2 (olfactory receptor family 51 subfamily F member 2)
- OR51G2 (olfactory receptor family 51 subfamily G member 2)
- PHACTR2 (phosphatase and actin regulator 2)
- TAS2R50 (taste 2 receptor member 50)
- KCNRG (potassium channel regulator)
- CCDC7 (coiled-coil domain containing 7)
- ANKRD36B (ankyrin repeat domain 36B)
- TAS2R4 (taste 2 receptor member 4)
- OR2L8 (olfactory receptor family 2 subfamily L member 8)
- RASGEF1B (RasGEF domain family member 1B)
- OR51G1 (olfactory receptor family 51 subfamily G member 1)
- OR1L6 (olfactory receptor family 1 subfamily L member 6)
- CCSER1 (coiled-coil serine rich protein 1)
- NOTCH2NLA (notch 2 N-terminal like A)
- OR14A2 (olfactory receptor family 14 subfamily A member 2)
- BIRC6 (baculoviral IAP repeat containing 6)
- ADAM20 (ADAM metallopeptidase domain 20)
- OR51B6 (olfactory receptor family 51 subfamily B member 6)
- KMT2C (lysine methyltransferase 2C)
- ACTR3C (actin related protein 3C)
- POTEH (POTE ankyrin domain family member H)
- ZNF460 (zinc finger protein 460)
- GPR65 (G protein-coupled receptor 65)
- RGPD3 (RANBP2 like and GRIP domain containing 3)
- STX17 (syntaxin 17)
- OR51I2 (olfactory receptor family 51 subfamily I member 2)
- POTEB (POTE ankyrin domain family member B)
- LPP (LIM domain containing preferred translocation partner in lipoma)
- OR2T11 (olfactory receptor family 2 subfamily T member 11)
- ZNF483 (zinc finger protein 483)
- APOL6 (apolipoprotein L6)
- PHC3 (polyhomeotic homolog 3)
- TNRC6B (trinucleotide repeat containing adaptor 6B)
- UTRN (utrophin)
- BLTP1 (bridge-like lipid transfer protein family member 1)
- SHPRH (SNF2 histone linker PHD RING helicase)
- SPATA31G1 (SPATA31 subfamily G member 1)
- SPDYE1 (speedy/RINGO cell cycle regulator family member E1)
- POTEI (POTE ankyrin domain family member I)
- OR14C36 (olfactory receptor family 14 subfamily C member 36)
- ZNF852 (zinc finger protein 852)
- BRAF (B-Raf proto-oncogene, serine/threonine kinase)
- LIMD1 (LIM domain containing 1)
- OR51T1 (olfactory receptor family 51 subfamily T member 1)
- DMXL1 (Dmx like 1)
